Gene set: PMC10298087-ijms-24-09830.pdf-0-ZNF25 ZNF25
Species: Homo sapiens
Database: Enrichr library Rummagene transcription factors
Study: PMC10298087
Set type: gene sets mined from supplementary tables of open-access papers
Resource: https://rummagene.com/

Genes (18):
KRABD5, RBAK, ZNF117, ZNF136, ZNF266, ZNF490, ZNF561, ZNF562, ZNF595, ZNF708, ZNF716, ZNF718, ZNF726, ZNF728, ZNF732, ZNF791, ZNF880, ZNF90
